FOXR2 (forkhead box R2)
Homo sapiens, ChEA3 tissue library, lymphatic

Content: genes co-expressed with the factor in samples of this tissue

Co-expressed genes (300):
RP11-1081L13.3, SSX14P, KRTAP19-2, KRTAP4-9, PRAMEF35P, RP11-485B17.3, OR5M3, KRTAP1-3, RP5-1068H6.1, RP11-955H22.2, OR2U1P, OR9G1, OR4A42P, RP11-812E19.10, KRTAP19-4, OR8K5, SSX19P, OR4A21P, RP1-142F18.2, NPS, VN1R6P, OR5AP2, RP11-47G4.1, OR8U8, OR8I1P,
PRYP2, KRTAP20-3, OR2J1, OR7A11P, DEFB115, OR2B3, KRTAP4-2, KRTAP23-1, OR6C65, TARS2P1, PRAMEF29P, RP11-485B17.5, OR5M7P, RP5-1108M17.5, FXYD6P3, OR6C70, OR6C76, PYY3, CST9LP2, OR5M4P, CH17-223I5.1, AC037482.2, OR51G2, CH17-223I5.10, KRTAP22-1,
AC011225.1, MKNK2P1, OR4C49P, KRTAP19-7, RP1-225L15.1, RP11-361A23.2, OR5B3, RAB9AP4, OR5V1, RP11-1396O13.15, KRTAP9-12P, SEPTIN14P1, PAGE3, RP11-576N17.6, RP11-775E10.1, XTBD1P2, OR52E3P, ELOCP30, KRTAP1-4, OR4A1P, PYDC2, TRIM51G, TRIM51DP, DEFB114, MTND6P13,
KRTAP9-8, OR7G3, RP5-998G20.1, CTD-2345H1.1, RP11-344N17.3, S100A7P3, CTD-2057J6.2, RP11-528M18.3, TSPY13P, DEFB107A, RP11-222O23.1, H2BW1, KRTAP27-1, DEFB133, SLC2A13P1, RP11-548K12.13, UGT1A11P, OR9I1, OR10U1P, CSTP2, AC013467.1, KRTAP22-2, REG1CP, OR7E121P, AC151960.1,
RP11-281O15.5, OR8K3, AC000362.1, RP11-756P10.1, KRTAP24-1, RP11-468N14.4, OR4C50P, RP11-444K7.8, RP11-776A13.2, AC007136.1, AC010492.4, RP11-791G16.5, FAM90A16, RP11-484M3.5, RP11-762N20.1, FAM90A8, RP11-275O4.4, KRTAP21-3, RP1-90J4.2, WFDC10A, CT47A6, KRTAP6-2, CTD-2267G17.2, KRTAP19-6, FTLP16,
RP11-344N17.6, RP11-419L9.1, AC004006.2, RP5-1193P9.4, RP11-290L1.7, SSX11P, PRAMEF27, RP11-340I6.11, OR8K1, ATG4AP1, CTC-499B15.1, RP11-598G2.1, RP4-753D5.3, RP5-1012F16.2, DEFB134, RP11-598D12.5, LCN1P2, DKKL1P1, OR10A3, HSFY1P1, KRTAP9-2, KRTAP19-1, CTC-457E21.4, OR4F14P, RP11-863N1.4,
OR5D15P, TSPY12P, IGHD3OR15-3A, IGHD3OR15-3B, AP1B1P2, REXO1L3P, OR4K13, KRT16P5, CTD-2230M5.1, OR5K4, OR5M9, RP11-646E18.3, OR4A7P, CTD-2197M16.1, RP11-464I4.1, PGAM1P1, RBMY2CP, RBMY2DP, BPY2DP, OR6C1, RP11-583F24.3, RBMY2AP, YME1L1P1, AC005255.6, RP11-536C10.2,
RP11-424E7.5, FAM8A2P, PUDPP3, CTD-2194M22.1, RP11-42I10.3, RP13-177J6.3, RP1-281E18.1, RP11-178H8.3, NMNAT1P5, RP11-144A16.4, OR5T2, RP11-232A1.2, CTD-2533K21.2, RP11-56P9.4, RP11-385N17.3, RP4-593A12.1, AC114814.2, SMCO4P1, RP11-136B18.1, TAF9P1, TAF9P2, DEFB136, FRG2FP, RP11-19H6.1, RP11-483E23.9,
EXTL2P1, RP1-101K10.4, OR4M2, RP11-517B11.6, OR51A6P, RP1-298M8.1, GPM6BP3, OR2J4P, HMGA1P7, OR6C73P, RP11-365P13.6, AC008834.2, DEFB108D, RP11-529A4.5, KRTAP10-11, RP11-583F24.4, GLUD1P5, OR4S2, RP11-575M4.1, RP11-373D7.1, RP1-81D8.6, NF1P3, AC079395.1, SSX8P, OR2U2P,
AC083939.1, OR8I4P, OR2S2, SPANXN5, RP11-352B15.5, CFTRP2, RP11-436P7.1, RP11-72M10.2, RP11-636N17.1, RP11-1079J22.1, OR5H1, KRTAP9-11P, RP11-508N22.11, IGKV2D-36, TSPY11P, RBMY2KP, LCE3B, RP1-43O17.1, GPN3P1, RP11-285A15.1, AC083760.1, AC009237.4, RP11-536C10.9, RP11-390C19.1, RP11-748H22.2,
OR4A40P, AC062016.1, RP11-557B9.1, RP11-480D4.5, TSPY16P, RP11-78E6.1, UBE2V1P8, OR51A8P, RP11-312B18.1, ROBO2P1, RP11-286H14.1, OR6C5P, RP11-344N17.13, RP13-362E11.3, RP11-313I2.6, EIF4EBP2P3, CYP2C56P, AC010095.6, RP11-809F4.4, XKRYP4, XKRYP5, OR2A41P, RP11-609L23.3, GXYLT1P1, KRTAP3-4P,
RP11-449I17.9, ARF4P3, RP11-157E21.2, IGHV3-50, SNRPCP8, OR5J7P, RP11-760D2.4, BOD1P2, AC092170.1, RP11-180I4.1, RP11-393M18.5, KRTAP13-5P, ZNF736P2Y, IPPKP1, RP11-183C12.1, AC013442.1, MRPS5P3, ISCA1P3, YWHAEP4, ZNF734P, RP5-866L20.2, TRAV7, AC010518.3, RP11-31A23.1, RP11-600G3.1
